Organism: Homo sapiens
Source: GeneSigDB
Tissue: Stem Cell
Study organism: Human
Platform: affy_U133A
Source paper: PMID 16574658, SuppTable11

Genes (380):
PDE2A TIMP3 AXL CHPT1 SMTN KANK2 TRIO SNX11 CD47 ASPH OSBPL8 FAAP100 THOP1 TST GABARAPL3 ST3GAL4 DARS1 CBS TUG1 SF3B3 SPTAN1 CAMSAP2 CROCCP2 PPM1D FUBP1
GCH1 RB1CC1 DYRK1A RSRP1 ST7 CANT1 MRPL42 MN1 PANK4 RNF13 TRAFD1 SCRN3 ZMYND11 SLC35E3 DNAJB9 FOLR1 UPF1 EPHB4 HIGD1A PLK2 CEP70 TCF25 ZMYM2 ADM PTER
SEPTIN6 TRIB1 PXDC1 ZNF580 SUB1 DUSP5 CAMSAP1 GABARAPL1 KHSRP TTC17 TLE6 HMOX1 ZNF767P P4HA2 MTDH SH3GL2 TNFSF9 NFE2L1 MDM2 RBM47 RASSF9 ZZEF1 LAMA5 BAX ME2
POLR3G ETS2 SLC16A1 KLHL24 SLC16A3 FAS ATF3 SOX13 PSAT1 GPNMB LRRC14 RPS21 RYK RO60 CREM BOP1 PHLDA3 FRMD4B PRRC2B ASNS ACKR3 RC3H2 TMED7 VCPKMT HERC1
ADGRG1 TRGC2 PTMA BRD9 SPCS3 SDF2L1 COL1A1 PLPP3 MKNK2 EIF2AK2 EHD1 GADD45B FEM1C ZNF395 POLG SDC1 IPO7 BMP6 FBXL18 NIT2 ERF MBNL1 RYBP LRP8 NTS
PHB1 TMPO CNOT6 AMMECR1 PPP3CA DCP2 DDHD2 RHOB RDH11 ADAMTS1 FEM1B GNAS GSN SSX2IP FAM13B LXN ADAM17 DLG5 DENND3 SAP30L FOXK2 SFSWAP DNMBP EFCAB14 TMBIM1
WASL BRD2 HNRNPA3 EPB41L4B JOSD1 CDKN1A ELF3 MALT1 HOXC13 RASSF1 RIOK3 ADCY9 RTN2 UPP1 PIK3R3 LIFR CCNJ NAGLU STS CNPPD1 H2AC19 RHOBTB1 PJA2 MBD1 MAD1L1
DUS1L RABL6 RP11-163O17.1 CTH NR1D2 ID2 ABHD3 MED1 RBPMS ELF4 DNAJB6 PPP3CB AP1S2 RHOC PTTG1IP PTEN FECH HIRA GRK5 BPGM PCDH7 GPRC5C SRGN MX2 RHOQ
RCAN1 ARID5B ACSL3 HSPBAP1 KLF4 OGG1 RMND5A PILRB RPL22 AKR1A1 SLC29A1 GARS1 ECPAS CDA HEY1 MYO19 DDX11 INPPL1 SLC25A10 EIF2AK3 EIF4EBP1 TSPAN4 SNAP25 FDX1 ZXDB
SLC35A2 FAM53C PNN PSPH ERAP1 HBP1 MAPKAPK2 PHLPP1 PATZ1 NUBP2 TMEM87A AC026740.1 ATG14 AMOTL2 MEIS1 NEDD4L EFHD2 PCNT CREB1 WDR45 BTG1 AURKA PALLD CDKN1C CAV2
PITX1 ME1 FMNL1 TNFAIP2 EMC8 DHFR ACYP2 KLHL23 CDH10 REPS2 ANAPC5 SEC61A2 TRIM29 DICER1 MTF2 MSX1 SNHG32 PFDN6 NDRG1 MEX3D SRD5A1 LONP1 GATD3 SLK AIMP2
CITED2 SLC2A3 UROD SNAI2 PUM3 DHX15 KDM3A SF3A2 NSMAF AGAP1 PTPRF CTA-384D8.32 TSC22D3 OTULINL CBLB H1-2 H1-0 KATNB1 LIG3 FOSL2 IFRD1 GADD45A TFPI RP1-99E18.2 RGS2
HSPB8 PIM1 EXPH5 H2BC5 TXNIP SAT1 PRDM4 SREK1IP1 VPS37C CTC-338M12.4 EIF3A POGLUT2 BAMBI HSPB7 ECEL1 RP11-231C14.4 RCBTB2 NF1 PTBP2 DDB2 EFNA1 KCNN4 MTCL1 OGA JUNB
ANP32E DKK1 CDC6 SSX2B LARP4 FHL1 GDPD5 CCNF RETREG2 ANTKMT WASHC3 TLE3 PHF10 TSFM ZFTA TPM1 PCLAF MAP1LC3B METRN CTNND1 EDF1 DDR1 CLEC2B APEH SPAG9
TUFT1 LBR ABTB2 EML4 PKN2 TSPAN12 RARA FKBP14 NGRN PAWR SLC19A1 RNF44 ST6GAL1 CPM GRSF1 STX6 ZXDA CHAF1A PPP1R12A DTYMK FRAT2 RAB3GAP1 UBR5 CYP27B1 PICALM
PEA15 INTS6 H2BC12 MAP7D1 USP36

Signature: StemCell_Udayakumar06_458genes
Supplemental Data Table 1. Class Comparison of Genes
